# PMC2652039__F8

Organism: Homo sapiens
Source: Harmonizome dataset PFOCR Pathway Figure Associations 2023
Set type: pathway

Tumor Necrosis Factor-like Weak Inducer of Apoptosis (TWEAK) activates proinflammatory signaling pathways and gene expression through the activation of TGF-beta activated kinase 1 (Pathway Figure Optical Character Recognition, )

Genes (7):
TRAF2, TRAF5, MMP9, VCAM1, TRAF3, TRAF1, CCL2

Study: PMC2652039
Link: https://pfocr.wikipathways.org/figures/PMC2652039__F8.html
